Organism: Homo sapiens
Source: miEAA, GO Annotations indirect mature

microRNAs (62):
hsa-miR-520e-3p hsa-miR-425-5p hsa-miR-520d-3p hsa-miR-548an hsa-miR-31-5p hsa-miR-186-3p hsa-miR-526b-3p hsa-miR-372-3p hsa-miR-520b-3p hsa-miR-621 hsa-miR-30e-5p hsa-miR-30a-5p hsa-miR-6084 hsa-miR-5089-5p hsa-miR-512-3p hsa-miR-6807-5p hsa-miR-8485 hsa-miR-520a-3p hsa-miR-1292-3p hsa-miR-590-3p hsa-miR-520h hsa-miR-4424 hsa-miR-302a-3p hsa-miR-519d-3p hsa-miR-1-5p
hsa-miR-30d-5p hsa-miR-4282 hsa-miR-3166 hsa-miR-30c-5p hsa-miR-4290 hsa-miR-548c-3p hsa-miR-433-5p hsa-miR-5589-5p hsa-miR-20a-5p hsa-miR-302d-3p hsa-miR-20b-5p hsa-miR-6768-3p hsa-miR-4484 hsa-miR-619-5p hsa-miR-106a-5p hsa-miR-93-5p hsa-miR-6506-5p hsa-miR-302c-3p hsa-miR-4731-5p hsa-miR-520c-3p hsa-miR-1470 hsa-miR-30b-5p hsa-miR-106b-5p hsa-miR-6837-3p hsa-miR-373-3p
hsa-miR-520g-3p hsa-miR-302b-3p hsa-miR-302e hsa-miR-6754-3p hsa-miR-150-5p hsa-miR-586 hsa-miR-17-5p hsa-miR-585-5p hsa-miR-6507-5p hsa-miR-4307 hsa-miR-412-3p hsa-miR-5186

microRNA set: gamma-tubulin complex localization (GO:0033566)
